Organism: Mus musculus
Source: miEAA, miRWalk GO mature

microRNAs (49):
mmu-miR-297a-5p mmu-miR-20a-5p mmu-miR-16-5p mmu-miR-145a-5p mmu-miR-200a-3p mmu-miR-142a-3p mmu-miR-451a mmu-miR-122-5p mmu-miR-324-5p mmu-miR-7b-5p mmu-miR-709 mmu-miR-466h-5p mmu-miR-30a-5p mmu-miR-758-3p mmu-miR-93-5p mmu-miR-223-3p mmu-miR-190a-5p mmu-miR-503-5p mmu-miR-26a-5p mmu-let-7b-5p mmu-miR-34b-5p mmu-miR-155-5p mmu-miR-210-3p mmu-miR-106b-5p mmu-mir-98
mmu-miR-425-5p mmu-miR-362-5p mmu-miR-150-5p mmu-miR-15a-5p mmu-miR-20b-5p mmu-miR-181a-5p mmu-miR-133a-3p mmu-miR-34a-5p mmu-miR-1a-3p mmu-miR-182-5p mmu-miR-136-5p mmu-miR-324-3p mmu-miR-340-5p mmu-miR-31-5p mmu-miR-128-3p mmu-miR-124-3p mmu-miR-17-5p mmu-miR-449a-5p mmu-miR-125b-5p mmu-miR-141-3p mmu-let-7c-5p mmu-miR-326-3p mmu-miR-146a-5p mmu-miR-9-5p

microRNA set: GO0050679 positive regulation of epithelial cell proliferation
